# efferent axon development in a lateral line nerve

Organism: Rattus norvegicus
Source: Gene Ontology annotations
Aspect: biological process
Evidence codes: ISO sequence orthology

The process whose specific outcome is the progression of an efferent axon in a lateral line nerve over time from its formation to the mature structure. This process includes axonogenesis and pathfinding of the efferent axons in any lateral line nerve.

Genes annotated directly (1):
- Phox2b (paired-like homeobox 2b): acts upstream of or within, ISO

Identifier: GO:0048894
Parent terms: is a central nervous system neuron axonogenesis; part of lateral line nerve development
